# endoplasmic reticulum-autophagosome adaptor activity

Organism: Schizosaccharomyces pombe
Source: Gene Ontology annotations
Aspect: molecular function
Evidence codes: IPI physical interaction

The binding activity of a molecule that brings together an ER membrane and an autophagosome membrane during reticulophagy.

Genes annotated directly (1):
- epr1 (ATPase co-chaperone protein): enables, IPI with epr1 (happens during response to endoplasmic reticulum stress; has input scs2; part of reticulophagy) PMID:32735772; IPI with epr1 (happens during response to endoplasmic reticulum stress; has input scs22; part of reticulophagy) PMID:32735772

Identifier: GO:0140506
Synonyms: autophagosome-endoplasmic reticulum anchor; autophagosome-ER anchor; ER- autophagosome anchor
Parent terms: is a autophagosome-membrane adaptor activity; is a endoplasmic reticulum-organelle membrane tether activity
